# cerebellar disease

Organism: Danio rerio
Source: Alliance of Genome Resources disease annotations
Further genes annotated only to more specific terms: 317
Evidence codes: IEA electronic annotation

A brain disease that is characterized by damage to brain substance located in cerebellum; has symptom ataxia, has symptom dysarthria, and has symptom cerebellar cognitive affective syndrome.

Associated genes (5):
- lama1 (laminin subunit alpha 1): implicated via orthology, IEA based on LAMA1 (Hsa)
- gpaa1 (glycosylphosphatidylinositol anchor attachment 1): implicated via orthology, IEA based on GPAA1 (Hsa)
- pigk (phosphatidylinositol glycan anchor biosynthesis, class K): implicated via orthology, IEA based on PIGK (Hsa)
- mab21l1 (mab-21-like 1): implicated via orthology, IEA based on MAB21L1 (Hsa)
- znf423 (zinc finger protein 423): implicated via orthology, IEA based on Zfp423 (Mmu)

Identifier: DOID:2786
Synonyms: cerebellar diseases; Cerebellar Disorder; cerebellar disorders; Cerebellar Dysfunction; Cerebellar Dysfunctions; Cerebellar Syndrome
Parent terms: is a brain disease
Child terms with annotated genes: L-2-hydroxyglutaric aciduria (1); Joubert syndrome (40); pontocerebellar hypoplasia (32); cerebellar hypoplasia (11); leukodystrophy and cerebellar atrophy (1); Dandy-Walker syndrome (11); primary cerebellar degeneration (226)
